Set: Minicore myopathy with external ophthalmoplegia
Species: Homo sapiens
Database: Enrichr library Rare Diseases AutoRIF Gene Lists
Set type: genes associated with a disease
Resource: https://amp.pharm.mssm.edu/geneshot/

Genes (10):
- DOK7 (docking protein 7)
- SELENON (selenoprotein N)
- RYR2 (ryanodine receptor 2)
- TTN (titin)
- MEGF10 (multiple EGF like domains 10)
- MTM1 (myotubularin 1)
- MYH7 (myosin heavy chain 7)
- RYR1 (ryanodine receptor 1)
- RYR3 (ryanodine receptor 3)
- RET (ret proto-oncogene)
